Organism: Schizosaccharomyces pombe
Source: PomBase single-locus phenotype annotations

Genes whose perturbation gives this phenotype (4):
- mcs4 (response regulator Mcs4): mcs4delta (deletion, Enzyme assay data) PMID:9974219
- sty1 (mitogen-activated protein kinase Sty1): sty1delta (deletion, Enzyme assay data) PMID:12855726; sty1delta (deletion, Enzyme assay data) PMID:9974219
- wis1 (mitogen-activated protein kinase kinase Wis1): wis1delta (deletion, Enzyme assay data) PMID:9974219
- wis4 (MAP kinase kinase kinase Wis4): wis4delta (deletion, Enzyme assay data) PMID:9974219

Phenotype: alpha,alpha-trehalase activity increase abolished during cellular response to hydrogen peroxide
A molecular function phenotype in which the observed rate of alpha,alpha-trehalase activity does not increase as a result of a hydrogen peroxide stimulus.
Identifier: FYPO:0002663
Synonyms: absent increase in trehalase activity following hydrogen peroxide stimulus; alpha,alpha-trehalase activity increase abolished during cellular response to H2O2; neutral trehalase activity increase abolished during cellular response to hydrogen peroxide
Parent terms: is a abnormal alpha,alpha-trehalase activity; is a abnormal cellular response to nutrient
